# muscle cell activity variant

Organism: Caenorhabditis elegans
Source: WormBase phenotype annotations

Animals exhibit variations in the frequency, rate or extent of muscle contraction compared to control animals.

Genes whose perturbation gives this phenotype (17):
- 21ur-2256 (ncRNA): (allele) WBPaper00032244
- eps-8 (SAM domain-containing protein;SH3 domain-containing protein): (allele) WBPaper00032244
- twk-18 (TWiK family of potassium channels protein 18): (allele) WB:WBVar00144388
- 21ur-12336 (ncRNA): (allele) WBPaper00032244
- 21ur-6217 (ncRNA): (allele) WBPaper00032244
- egl-19 (Voltage-dependent L-type calcium channel subunit alpha): (allele) WBPaper00031871
- egl-23 (Potassium channel domain-containing protein): (allele) WB:WBVar00089621
- unc-43 (Calcium/calmodulin-dependent protein kinase II association-domain domain-containing protein;Calcium/calmodulin-dependent protein kinase type II): (allele) WB:WBVar00143074
- exp-3: (allele) WB:WBVar00090450
- vab-19 (ANK_REP_REGION domain-containing protein): (allele) WBPaper00032244
- Y57G11C.t1 (tRNA-His): (allele) WBPaper00032244
- egl-2 (Potassium voltage-gated channel protein eag): (allele) WB:WBVar00089679
- 21ur-2705 (ncRNA): (allele) WBPaper00032244
- 21ur-9109 (ncRNA): (allele) WBPaper00032244
- 21ur-14503 (ncRNA): (allele) WBPaper00032244
- 21ur-6759 (ncRNA): (allele) WBPaper00032244
- 21ur-7052 (ncRNA): (allele) WBPaper00032244

Identifier: WBPhenotype:0001735
Parent terms: is a muscle cell physiology variant
